Compound: HDACs/mTOR Inhibitor 1
Species: Homo sapiens
Database: Probes & Drugs

Targets (7):
- HDAC1 (histone deacetylase 1): biochemical pActivity 9.72
- HDAC6 (histone deacetylase 6): biochemical pActivity 8.74
- HDAC10 (histone deacetylase 10): cellular pActivity 9.24
- MTOR (mechanistic target of rapamycin kinase): biochemical pActivity 8.92
- HDAC3 (histone deacetylase 3): biochemical pActivity 8.83
- HDAC8 (histone deacetylase 8): biochemical pActivity 8.89
- HDAC2 (histone deacetylase 2): biochemical pActivity 9.21
